Organism: Danio rerio
Source: Alliance of Genome Resources disease annotations
Evidence codes: IEA electronic annotation

Associated genes (1):
- tbc1d32 (TBC1 domain family, member 32): implicated via orthology, IEA based on TBC1D32 (Hsa)

Disease: orofaciodigital syndrome IX
An orofaciodigital syndrome that is characterized by highly arched palate with bifid tongue, harmartomatous tongue, hypertelorism, telecanthus, strabismus, bifid nasal tip, short stature, bifid halluces, forked metatarsal, polydactyly, mild intellectual deficit and specific retinal abnormalities, and has material basis in autosomal recessive inheritance.
Identifier: DOID:0060382
Synonyms: OFD9; OFDS IX; oral-facial-digital syndrome 9; oral facial digital syndrome, type IX; oral-facial-digital syndrome with retinal abnormalities; orofaciodigital syndrome 9
Parent terms: is a autosomal recessive disease; is a orofaciodigital syndrome; is a Genetic Skin Diseases
